# negative regulation of response to stimulus

Organism: Homo sapiens
Source: Harmonizome dataset GO Biological Process Annotations 2023
Set type: biological process
Association: gene-biological process associations from curated gene annotations
Measurement: association by literature curation

Any process that stops, prevents, or reduces the frequency, rate or extent of a response to a stimulus. Response to stimulus is a change in state or activity of a cell or an organism (in terms of movement, secretion, enzyme production, gene expression, etc.) as a result of a stimulus. (Gene Ontology, GO_0048585)

Genes (53):
- ACVR1 (activin A receptor type 1)
- ADRA2A (adrenoceptor alpha 2A)
- ALOX5 (arachidonate 5-lipoxygenase)
- AMBP (alpha-1-microglobulin/bikunin precursor)
- APLP2 (amyloid beta precursor like protein 2)
- APOA1 (apolipoprotein A1)
- AQP11 (aquaporin 11)
- BRAP (BRCA1 associated protein)
- CASK (calcium/calmodulin dependent serine protein kinase)
- CLU (clusterin)
- COL3A1 (collagen type III alpha 1 chain)
- DDAH1 (dimethylarginine dimethylaminohydrolase 1)
- EPHA4 (EPH receptor A4)
- ERBB3 (erb-b2 receptor tyrosine kinase 3)
- FCGR2B (Fc gamma receptor IIb)
- FCRLB (Fc receptor like B)
- FOXP3 (forkhead box P3)
- GGT7 (gamma-glutamyltransferase 7)
- HHIP (hedgehog interacting protein)
- HLA-G (major histocompatibility complex, class I, G)
- IGFBP3 (insulin like growth factor binding protein 3)
- INPP5D (inositol polyphosphate-5-phosphatase D)
- KIF26A (kinesin family member 26A)
- KLF4 (KLF transcription factor 4)
- KLF7 (KLF transcription factor 7)
- LPCAT3 (lysophosphatidylcholine acyltransferase 3)
- LYN (LYN proto-oncogene, Src family tyrosine kinase)
- MAP2K5 (mitogen-activated protein kinase kinase 5)
- MAPK7 (mitogen-activated protein kinase 7)
- MCTP1 (multiple C2 and transmembrane domain containing 1)
- MPIG6B (megakaryocyte and platelet inhibitory receptor G6b)
- NLRP12 (NLR family pyrin domain containing 12)
- NR1H2 (nuclear receptor subfamily 1 group H member 2)
- NR1H3 (nuclear receptor subfamily 1 group H member 3)
- PDCD1 (programmed cell death 1)
- PIM3 (Pim-3 proto-oncogene, serine/threonine kinase)
- PTPN1 (protein tyrosine phosphatase non-receptor type 1)
- RPS3 (ribosomal protein S3)
- RTEL1 (regulator of telomere elongation helicase 1)
- SH2B3 (SH2B adaptor protein 3)
- SIRT1 (sirtuin 1)
- SLIT2 (slit guidance ligand 2)
- SMCR8 (SMCR8-C9orf72 complex subunit)
- SOCS5 (suppressor of cytokine signaling 5)
- SPINK5 (serine peptidase inhibitor Kazal type 5)
- SRMS (src-related kinase lacking C-terminal regulatory tyrosine and N-terminal myristylation sites)
- THY1 (Thy-1 cell surface antigen)
- TLE5 (TLE family member 5, transcriptional modulator)
- UBASH3B (ubiquitin associated and SH3 domain containing B)
- VHL (von Hippel-Lindau tumor suppressor)
- VPS13C (vacuolar protein sorting 13 homolog C)
- WDR41 (WD repeat domain 41)
- WFS1 (wolframin ER transmembrane glycoprotein)

Link: http://amigo.geneontology.org/amigo/term/GO_0048585
